MANF (Homo sapiens): relations recorded in curated interaction databases

MANF interacts with ABRAXAS1 (IntAct/BioGRID) [PMID 30021884]; ADAM21 (IntAct/BioGRID) [PMID 28514442, 33961781]; ANAPC16 (BioGRID) [PMID 33961781]; AP2S1 (BioGRID) [PMID 33961781]; APBB2 (IntAct) [PMID 32814053]; APP (BIND); ARSA (BioGRID) [PMID 33961781]; ATF2 (BIND) [PMID 15546613]; ATG16L1 (BioGRID) [PMID 30196744]; ATP5PB (BioGRID) [PMID 33961781]; AXL (IntAct/BioGRID) [PMID 35384245]; BCKDHA (IntAct/BioGRID) [PMID 30021884]; BCL2L15 (IntAct/BioGRID) [PMID 28514442, 33961781]; CDNF (BioGRID) [PMID 26186194]; CEBPA (BIND) [PMID 15588942]; CEBPD (BIND) [PMID 15588942]; CEBPE (BIND) [PMID 15588942]; CFAP74 (IntAct/BioGRID) [PMID 30021884]; CHMP4C (BioGRID) [PMID 31586073]; CNPY3 (BioGRID) [PMID 36966971]; CREBBP (BIND) [PMID 15619633]; CTSB (BioGRID) [PMID 34709727]; CTSS (BioGRID) [PMID 34709727]; CZIB (BioGRID) [PMID 26344197]; DAB1 (IntAct/BioGRID) [PMID 30021884].
MANF interacts with DNAJB6 (BioGRID) [PMID 33961781]; DNMT1 (BIND) [PMID 15688037]; DNMT3A (BIND) [PMID 15688037]; DNMT3B (BIND) [PMID 15688037]; DPP4 (BioGRID) [PMID 34709727]; E2F1 (BIND) [PMID 10766737, 11799067]; E2F2 (BIND) [PMID 10766737]; E2F3 (BIND) [PMID 10766737]; E2F4 (BIND) [PMID 10766737, 11799067, 15525513, 15782160]; EIF2D (BioGRID) [PMID 35831314]; ELP3 (BIND) [PMID 15616580]; ENOPH1 (BioGRID) [PMID 26344197]; EPHA10 (IntAct/BioGRID) [PMID 35384245]; FGF10 (IntAct/BioGRID) [PMID 30021884]; FMN2 (IntAct/BioGRID) [PMID 30021884]; GTF2H3 (IntAct/BioGRID) [PMID 30021884]; H3-4 (BIND) [PMID 15619633, 16025112]; H4C1 (BIND) [PMID 15688037]; H4C11 (BIND) [PMID 15688037]; H4C12 (BIND) [PMID 15688037]; H4C13 (BIND) [PMID 15688037]; H4C14 (BIND) [PMID 15688037]; H4C15 (BIND) [PMID 15688037]; H4C16 (BIND) [PMID 15688037]; H4C2 (BIND) [PMID 15688037].
MANF interacts with H4C3 (BIND) [PMID 15688037]; H4C4 (BIND) [PMID 15688037]; H4C5 (BIND) [PMID 15688037]; H4C6 (BIND) [PMID 15688037]; H4C8 (BIND) [PMID 15688037]; H4C9 (BIND) [PMID 15688037]; HDAC1 (BIND) [PMID 15619633, 15688037]; HDAC2 (BIND) [PMID 15619633]; HDAC3 (BIND) [PMID 15619633]; HDAC4 (BIND) [PMID 15619633]; HDAC5 (BIND) [PMID 15619633]; HES1 (BIND) [PMID 15546612]; HNRNPA2B1 (BioGRID) [PMID 35271311]; HSPA1A (BioGRID) [PMID 32687490]; HSPA1B (BioGRID) [PMID 32687490]; HSPA5 (IntAct/BioGRID) [PMID 30021884]; HSPA7 (BioGRID) [PMID 32687490]; HTT (IntAct) [PMID 32814053]; IKBKE (IntAct) [PMID 17353931]; JUN (BIND) [PMID 15546613]; KAT2B (BIND) [PMID 15616580]; KMT2D (IntAct/BioGRID) [PMID 30021884]; KRT25 (BIND) [PMID 15546612]; LRRC59 (BioGRID) [PMID 34079125]; MAPT (IntAct) [PMID 35063084].
MANF interacts with MATN3 (IntAct) [PMID 23956175]; MAX (BIND) [PMID 12808131]; MBNL1 (BioGRID) [PMID 35271311]; MECP2 (BIND) [PMID 14633992]; MED20 (IntAct/BioGRID) [PMID 25281560]; MED4 (IntAct/BioGRID) [PMID 25281560]; MICB (BioGRID) [PMID 33961781]; MRPS18C (BioGRID) [PMID 33961781]; MSX2 (BioGRID) [PMID 35356984]; MYC (BIND) [PMID 12808131]; MYO1B (BioGRID) [PMID 33961781]; NDUFS5 (BioGRID) [PMID 33961781]; NEPRO (IntAct/BioGRID) [PMID 30021884]; NTNG1 (BioGRID) [PMID 33961781]; NUP35 (BioGRID) [PMID 32344865]; PDIA4 (BioGRID) [PMID 34079125]; PIAS2 (BIND) [PMID 15580267]; POLR2A (BIND) [PMID 15546612]; POLR3K (BioGRID) [PMID 33961781]; PPIP5K2 (IntAct/BioGRID) [PMID 30021884]; PRKN (BioGRID) [PMID 32929329]; RABGGTA (BioGRID) [PMID 33961781]; RAD51AP1 (IntAct/BioGRID) [PMID 30021884]; RBL2 (BIND) [PMID 15525513]; RBPJ (BIND) [PMID 15546612].
MANF interacts with REST (BIND) [PMID 15035981]; RTN1 (IntAct) [PMID 25543119]; SEC61B (BioGRID) [PMID 34079125]; SLAIN2 (BioGRID) [PMID 33961781]; SMARCA4 (BIND) [PMID 15035981, 15616580]; SMARCA5 (BIND) [PMID 15616580]; SMARCC2 (BIND) [PMID 15035981]; SNCA (IntAct) [PMID 32814053]; SP1 (BIND) [PMID 15619633]; SP3 (BIND) [PMID 15619633]; STK25 (BioGRID) [PMID 35271311]; SUDS3 (IntAct/BioGRID) [PMID 30021884]; SUPT16H (BIND) [PMID 15546612]; SYNE3 (BioGRID) [PMID 34079125]; TAF1 (BIND) [PMID 12808131]; TAOK3 (IntAct/BioGRID) [PMID 30021884]; TCP11L1 (IntAct/BioGRID) [PMID 30021884]; TCTN1 (IntAct/BioGRID) [PMID 26638075]; TFRC (BioGRID) [PMID 34709727]; TGOLN2 (BioGRID) [PMID 35696571]; TIMMDC1 (BioGRID) [PMID 33961781]; TMEM106B (BioGRID) [PMID 33545068]; TPT1 (BioGRID) [PMID 28846114]; TRIM67 (BioGRID) [PMID 36215168]; UBE2O (BioGRID) [PMID 36273042].
MANF interacts with VAPA (BioGRID) [PMID 34079125]; WDR5 (BioGRID) [PMID 33022573]; ZBTB2 (BioGRID) [PMID 33961781]; ZDHHC17 (IntAct/BioGRID) [PMID 24705354]; ZNF8 (BioGRID) [PMID 33961781]; ZRANB1 (BioGRID) [PMID 35944360].